microRNA set: nor-spermidine metabolic process (GO:0046204)
Species: Homo sapiens
Database: miEAA, GO Annotations indirect mature

microRNAs (1):
- hsa-miR-186-5p
